Disease: hypoparathyroidism-deafness-renal disease syndrome
Species: Mus musculus
Database: Rat Genome Database disease ontology annotations
Description: A chromosomal deletion syndrome that is characterized by autosomal dominant inheritance of hypoparathyroidism, sensorineural deafness and progressive renal failure and that has material basis in chromosome deletion that results in haploinsufficiency of the GATA3 gene on chromosome 10p14.
Identifier: DOID:0060878
Synonyms: Barakat syndrome; GATA3-RELATED CONDITION; HDR; HDRS; HDR syndrome; hypoparathyroidism, sensorineural deafness, and renal disease
Parent terms: is a chromosomal deletion syndrome; is a sensorineural hearing loss; is a hypoparathyroidism; is a nephrosis
Evidence codes: IAGP association of genotype and phenotype; ISO sequence orthology

Genes annotated directly (1):
- Gata3 (GATA binding protein 3): IAGP from MouseDO; ISO from OMIM; ISO from ClinVar PMID:10935639; 1 more
